Organism: Homo sapiens
Source: Enrichr library DisGeNET
Set type: genes associated with a disease
Resource: https://www.disgenet.org

Genes (376):
ABCA1 ABCA4 ABCB11 ABCC8 ACACA ACAD10 ACE ACLY ADGRV1 ADIPOQ ADIPOR1 ADIPOR2 ADRB3 AGBL5 AGPAT2 AGT AGTR1 AHI1 AHSG AKT1 AKT2 ALB ALDH2 ALMS1 AMY1A
AMY1B AMY1C ANGPTL3 ANGPTL4 APLNR APOA2 APOA5 APOC1 APOC3 APOD APOE AQP3 ARHGEF11 ARHGEF12 ARHGEF18 ARL2BP ARL6 BACE2 BBS2 BEST1 BHLHE40 BMS1 BSCL2 CA4 CAPN10
CAV1 CAVIN1 CCL2 CCL3 CCND1 CCNG2 CD14 CD36 CD40LG CD59 CDHR1 CDK4 CDKN1C CERKL CETP CFAP418 CIB2 CIDEA CLRN1 CNBP CNGA1 CNGB1 CNR1 COL3A1 CPT1A
CRB1 CRP CRX CRYL1 CTSH CXCL12 CXCL8 CYBB DECR1 DHDDS DIO2 DIS3L2 DNAH8 DPP4 DYNC1H1 EBP EEF1A2 EHHADH EHMT1 EIF4EBP1 EIF4EBP2 ELANE ELOVL6 ENHO ERBB2
ERN1 ESR1 EYS FABP2 FAIM2 FAM161A FANCA FANCC FAT1 FBN1 FGF21 FOS FOXA2 FOXO1 FSCN2 FTMT FTO G6PC1 G6PC2 GAST GCG GCK GFPT1 GGPS1 GH1
GHR GHRL GIP GLP1R GLUD1 GPX1 GRK2 GUCA1B H6PD HADH HERC2 HGSNAT HIF1A HK2 HLA-DRB1 HMOX1 HNF1A HNF4A HPGDS HRAS HSD17B10 HTR2C IAPP IARS1 IDE
IDH3B IFNG IFT140 IFT172 IGF1 IGF1R IGF2 IGFALS IGFBP1 IGFBP3 IL18 IL1A IL6 IMPDH1 IMPG2 INS INSR IREB2 IRS1 IRS2 JAK2 JPH3 KCNA3 KCNJ11 KCNJ15
KCNQ1 KIZ KL KLF11 KLF14 KLHL7 KLK1 LDLR LECT2 LEP LEPR LIPC LIPE LMNA LPAL2 LPIN1 LPL LRAT LTA MAGEL2 MAK MAOA MAP3K5 MAPK14 MAPK8
MAPK9 MC3R MC4R MELTF MEN1 MERTK MGAT5 MIP MIR106B MKRN3 MKRN3-AS1 MPI MT1B MT1L MTCH2 MTG1 MTTP MYCBP MYLK NDN NEIL1 NEK2 NFKBIA NIT1 NOS3
NOX4 NPAP1 NPC2 NPY NPY5R NR0B2 NR1I3 NR2E3 NR3C1 NRL NUCB2 OFD1 OSR1 P2RX7 PAH PCARE PDE6A PDE6B PDE6G PDK4 PDX1 PFKFB1 PIK3CA PIK3CB PIK3CD
PIK3CG PKNOX1 PLIN1 PLTP PMM2 PNPLA2 PNPLA3 POMC POMGNT1 PPARA PPARG PPARGC1A PPP1R3A PRCD PRKAA1 PRKAA2 PRKAB1 PRKCD PRKCQ PRL PROM1 PRPF3 PRPF31 PRPF4 PRPF6
PRPF8 PRPH2 PTEN PTGDS PTK2B PTPN1 PTPN6 PTPRD PWAR1 PWRN1 PYY RALBP1 RBP3 RBP4 RDH12 REEP6 REN RETN RGR RHO RLBP1 ROM1 ROS1 RP1 RP2
RP9 RPE65 RPGR RPS6KB1 RYR3 SAG SCAPER SCD SEMA4A SERPINA6 SERPINE1 SFTPA1 SFTPA2 SFTPB SFTPC SGK1 SGMS2 SH2B1 SHBG SIM1 SLC23A2 SLC27A1 SLC2A4 SLC30A10 SLC30A8
SLC5A2 SLC5A4 SLC7A14 SMAD3 SNHG14 SNORD115-1 SNORD116-1 SNRNP200 SNRPN SOX9 SPATA7 SREBF1 SST STAT1 STAT3 STEAP4 TBC1D4 TCF7L2 TFPI TFRC TLR2 TLR4 TMEM11 TNF TNFRSF1A
TNFSF10 TOPORS TRIM63 TRMT10A TSC22D3 TTC8 TUB TUBA8 TULP1 TXNIP TXNL4B UCP1 UCP2 UCP3 UGDH USH2A VAMP8 VCAM1 VEGFA WFS1 WNT2 XBP1 ZGLP1 ZMPSTE24 ZNF408
ZNF513

Gene list: Hyperinsulinism
